Night blindness congenital stationary
Homo sapiens, Enrichr library Rare Diseases AutoRIF Gene Lists

Set type: genes associated with a disease
Resource: https://amp.pharm.mssm.edu/geneshot/

Genes (158):
ABCA4 AIPL1 APLP2 APP ASIP ATRN BAD BOK BOLL CA2 CABP1 CABP4 CACNA1A CACNA1D CACNA1F CACNA2D4 CASK CASP3 CAV1 CAV2 CDR1 CEP290 CFTR CHIA CHM
CHRNA7 CIC CNGA1 CNGA3 CNGB1 CNGB3 COIL CRB1 CRX CTBP2 DMD DST DTL ECD EDN3 EDNRB EPO ERG EYS F2 FAP FAU FMR1 GABPA GAL
GLA GNAT1 GNB3 GPI GPR179 GPR34 GRK1 GRM5 GRM6 GUCY2D HP HRK INA INS KIT KITLG KLHL27 KY LCA5 LOX LRIT3 LYST MAOA MAOB MC1R
MCOLN3 MGRN1 MITF MSC MTHFR MTMR10 MYBPC1 MYO5A NDP NPS NR2E3 NYX OCA2 OPA1 OSTM1 OTC OTUD7A OTX2 PAX3 PAX6 PDE6B PDE6C PDE6D PDE6G PGD
PMEL POLE PRDM8 PREP PRKCA PRPF3 PRPF8 RAB27A RAB38 RBP3 RCVRN RDH12 RDH5 REN RGS11 RGS7 RGS9 RHO RP2 RPE RPE65 RPGR RPGRIP1 RS1 SAG
SDK1 SDK2 SLC24A1 SLC24A5 SLC2A9 SLC45A2 SNAI2 SOX10 SOX3 SRY STRA6 STS STX17 SV2A SV2C SYN1 SYNJ1 SYP TJP1 TRPM1 TRPM3 TTLL5 TULP1 TYR TYRP1
UBC UNG USH2A USP11 VSX1 VSX2 ZNF41 ZNF81
